Organism: Caenorhabditis elegans
Source: WormBase phenotype annotations

Genes whose perturbation gives this phenotype (5):
- sec-31 (WD_REPEATS_REGION domain-containing protein): (RNAi) WBPaper00024200
- lin-45 (Raf homolog serine/threonine-protein kinase): (allele) WBPaper00031318
- fli-1 (Protein flightless-1 homolog): (allele) WBPaper00031889; (RNAi) WBPaper00031889
- mek-2 (Dual specificity mitogen-activated protein kinase kinase mek-2): (allele) WBPaper00031318
- mpk-1 (Mitogen-activated protein kinase mpk-1): (allele) WBPaper00031318

Phenotype: germ nuclei rachis
Germ nuclei are misplaced in the gonad and are observed in the rachis. Sheath cells are observed protruding between these nuclei. Meiotic or mitotic specification of germ nuclei is not affected.
Identifier: WBPhenotype:0001691
Parent terms: is a rachis morphology variant
